GO term: amino acid:sodium symporter activity
Species: Drosophila melanogaster
Database: Gene Ontology annotations
Description: Enables the transfer of a solute or solutes from one side of a membrane to the other according to the reaction: amino acid(out) + Na+(out) = amino acid(in) + Na+(in).
Identifier: GO:0005283
Synonyms: sodium/excitatory amino acid symporter activity; sodium:amino acid symporter activity
Parent terms: is a amino acid:monoatomic cation symporter activity; is a solute:sodium symporter activity
Child terms with annotated genes: neutral L-amino acid:sodium symporter activity (8); gamma-aminobutyric acid:sodium:chloride symporter activity (1); glutamate:sodium symporter activity (5)
Aspect: molecular function
Evidence codes: IBA biological aspect of ancestor; IMP mutant phenotype

Genes annotated directly (1):
- NAAT1 (Nutrient Amino Acid Transporter 1): enables, IMP PMID:18718864; IBA

Genes annotated directly: enables, IBA (9):
- bdg (bedraggled)
- CG15279 (uncharacterized protein)
- CG1698 (uncharacterized protein)
- CG43066 (uncharacterized protein)
- CG4476 (uncharacterized protein)
- CG8850 (uncharacterized protein)
- ine (inebriated)
- List (Lithium-inducible SLC6 transporter)
- Ntl (Neurotransmitter transporter-like)

Further genes annotated to more specific terms (14):
- blot (bloated tubules)
- CG13793 (uncharacterized protein)
- CG13794 (uncharacterized protein)
- CG13795 (uncharacterized protein)
- CG13796 (uncharacterized protein)
- CG31904 (uncharacterized protein)
- CG33296 (uncharacterized protein)
- dmGlut (Dietary and metabolic glutamate transporter)
- Eaat1 (Excitatory amino acid transporter 1)
- Eaat2 (Excitatory amino acid transporter 2)
- Gat (GABA transporter)
- GC1 (Glutamate Carrier 1)
- GC2 (Glutamate Carrier 2)
- GlyT (Glycine transporter)
